Organism: Homo sapiens
Source: GenCC gene-disease validity submissions

Genes (1):
- TNNT1 (troponin T1, slow skeletal type): strong (autosomal recessive, Ambry Genetics); definitive (autosomal recessive, ClinGen) PMID:6746613 PMID:10952871; strong (autosomal recessive, Labcorp Genetics (formerly Invitae)) PMID:10952871 PMID:12732643; supportive (autosomal recessive, Orphanet) PMID:10952871

Disease: nemaline myopathy 5
Identifier: MONDO:0011539
